Organism: Homo sapiens
Source: Harmonizome dataset Pathway Commons Protein-Protein Interactions
Set type: interacting protein
Association: protein-protein associations from low-throughput or high-throughput protein-protein interaction data
Measurement: association by data aggregation

Genes (17):
- ADD3 (adducin 3)
- CHCHD3 (coiled-coil-helix-coiled-coil-helix domain containing 3)
- CPNE3 (copine 3)
- CROCC (ciliary rootlet coiled-coil, rootletin)
- HDAC8 (histone deacetylase 8)
- HNF4A (hepatocyte nuclear factor 4 alpha)
- MME (membrane metalloendopeptidase)
- NUP98 (nucleoporin 98 and 96 precursor)
- SAXO6 (stabilizer of axonemal microtubules 6)
- SEC16A (SEC16 homolog A, endoplasmic reticulum export factor)
- SMC1A (structural maintenance of chromosomes 1A)
- SMC3 (structural maintenance of chromosomes 3)
- STAG2 (STAG2 cohesin complex component)
- SVIL (supervillin)
- TPM3 (tropomyosin 3)
- TPM4 (tropomyosin 4)
- UBC (ubiquitin C)

Gene list: ZSCAN2
zinc finger and SCAN domain containing 2. The protein encoded by this gene contains several copies of zinc finger motif, which is commonly found in transcriptional regulatory proteins. Studies in mice show that this gene is expressed during embryonic development, and specifically in the testis in adult mice, suggesting that it may play a role in regulating genes in germ cells. Alternative splicing of this gene results in several transcript variants encoding different isoforms. [provided by RefSeq, Jul 2008] (NCBI Entrez Gene Database, 54993)
Link: http://www.ncbi.nlm.nih.gov/gene/54993
